neurohypophysis development
Rattus norvegicus, Gene Ontology annotations

The progression of the neurohypophysis over time from its initial formation until its mature state. The neurohypophysis is the part of the pituitary gland that secretes hormones involved in blood pressure regulation.

Identifier: GO:0021985
Synonyms: neurophysis development; posterior pituitary development; posterior pituitary gland development
Parent terms: is a gland development; part of pituitary gland development
Aspect: biological process
Evidence codes: ISO sequence orthology

Genes annotated directly (2):
- Otp (orthopedia homeobox): acts upstream of or within, ISO
- Pou3f2 (POU class 3 homeobox 2): acts upstream of or within, ISO
